# VU6000918

Organism: Homo sapiens
Source: Probes & Drugs

Targets (7):
- CHRM4 (cholinergic receptor muscarinic 4): cellular pActivity 7.72
- CYP1A2 (cytochrome P450 family 1 subfamily A member 2): biochemical pActivity 4.6
- CYP2C19 (cytochrome P450 family 2 subfamily C member 19): biochemical pActivity 5.2
- CYP2C9 (cytochrome P450 family 2 subfamily C member 9): biochemical pActivity 5.42
- CYP2D6 (cytochrome P450 family 2 subfamily D member 6 (gene/pseudogene)): biochemical pActivity 4.85
- CYP3A4 (cytochrome P450 family 3 subfamily A member 4): biochemical pActivity 4.96
- SLC6A3 (solute carrier family 6 member 3): cellular pActivity 6.35
